autosomal recessive neurodevelopmental disorder with or without hyperkinetic movements and seizures
Xenopus laevis, Alliance of Genome Resources disease annotations

An autosomal recessive intellectual developmental disorder characterized by severely delayed psychomotor development, severely impaired intellectual development, and involuntary movements, including stereotypic movements, spasticity, and dystonia that has material basis in homozygous mutation in the GRIN1 gene on chromosome 9q34.

Identifier: DOID:0070739
Synonyms: autosomal recessive neurodevelopmental disorder with or without hyperkinetic movements and seizures; NDHMSR; Neurodevelopmental Disorder with or without Hyperkinetic Movements and Seizures, Autosomal Recessive
Parent terms: is a autosomal recessive intellectual developmental disorder
Evidence codes: IEA electronic annotation

Associated genes (2):
- grin1.L (glutamate ionotropic receptor NMDA type subunit 1 L homeolog): implicated via orthology, IEA based on GRIN1 (Hsa)
- grin1.S (glutamate ionotropic receptor NMDA type subunit 1 S homeolog): implicated via orthology, IEA based on GRIN1 (Hsa)
